Kinase: CAMKK1 (calcium/calmodulin dependent protein kinase kinase 1)
Species: Homo sapiens
Database: KEA3, ARCHS4.coexp library
Content: genes co-expressed with the kinase across public RNA-seq samples

Co-expressed genes (300):
LYNX1, KIF1A, PNMA8B, PDXP, SNAP91, RGS11, SCN4B, EPB41L1, SYT7, TPPP, DDN, MBP, KCNA1, RAPGEF4, KCNA2, ADGRB2, JPH3, DNM1, SLC6A7, CAMK1D, FAM219A, SH3GL2, CABP1, ARHGEF25, PSD,
TMEM151A, ADGRB1, ADGRL1, GRIN2C, NAPB, IQSEC3, TNK2, ELFN2, MAPK11, KCNS1, PTPN5, MPPED1, NMNAT2, ASPHD1, KBTBD11, STMN3, SCN1B, STX1B, CADM2, BCL2L2, KCNAB2, PLEKHB1, OPCML, CLSTN1, TOLLIP,
SLC12A5, CHN1, SIRPA, ATP9A, BRSK2, NSF, CLSTN3, REEP2, CHD5, PHYHIP, DIRAS1, DUSP8, PPP2R5B, NPTX1, LMTK3, OLFM1, TUBB4A, TEF, PREPL, SYP, KCNJ9, PNCK, PRKCG, MTSS2, ARF3,
THRA, AGAP2, ADCY1, SNPH, AK5, RUNDC3A, LRTM2, CALM1, KCNQ2, HPCAL4, RAB6B, PANX2, MAPK8IP3, DNAJB2, PPFIA3, SYN1, SCN2B, TMEM179, YWHAG, STX1A, TOM1L2, CACNG3, MAPK8IP2, RAB11FIP4, SEPTIN5,
FAM131B, LONRF2, CAMKK2, KCNH3, CLIP3, ATP2B2, RNF112, PPFIA4, KIAA0513, MAP3K10, HRH3, GAS7, PRRT2, CAMTA2, CADM3, PKD1, PACSIN1, MAPT, PGBD5, PALM, LRP3, PAQR6, NYAP1, GIT1, CACNG7,
NDRG2, CALM3, CAMK2B, RAP1GAP, KIAA1549L, ACAP3, NRXN2, PIP5K1C, NEURL1, SEZ6L2, GNAO1, MGAT3, CPLX2, PSD3, GALNT9, CHRM1, CDK5R2, HPCA, TMEM130, GOLGA7B, CASKIN1, YWHAH, RAB3A, PRRT1, PPP2R2C,
STXBP1, DLGAP3, CRACDL, ASPNAT, VSNL1, HAPLN4, MGAT5B, LRRC4B, SPOCK2, PNMA3, GABBR1, RIMS4, THY1, KNDC1, SMIM10L2A, GRIN1, DLG4, PIANP, GABBR2, SRCIN1, ADAM11, TAFA5, GPR158, GDI1, SYN2,
SOWAHA, IQSEC1, GALNT17, CALY, IDS, HSPA12A, PI4KA, PPP3R1, MAPK8IP1, NCS1, RASGRF1, JPH4, DIRAS2, SLC22A17, FRMPD4, GABRD, NDRG4, TMEM59L, SLC8A2, PHF24, MAPRE3, ATP1A3, DLGAP1, AGAP3, RBFOX3,
NGEF, DNAJC6, NAP1L2, ARNT2, UNC5A, CRTC1, PRKCB, FBXO2, B3GAT1, IQSEC2, NRGN, MAP1A, NPTXR, SLC25A23, SEPTIN3, GPR162, CDH22, SHANK1, CA11, NSMF, SYNGR1, FBXO41, VAMP2, DOCK3, SLC25A22,
CAMK2A, KCNJ4, ABR, PLEKHM2, SLC6A17, SHC3, MTURN, KCNT1, ABCA2, PRKAR1B, SV2A, ITPK1, FAIM2, ARHGDIG, LMTK1, ZNF365, PRKCZ, TTBK1, SMIM10L2B, KIFC2, BRSK1, ENO2, ATP6V0A1, ANKRD24, FAM163B,
SCAMP5, KLC2, SLC17A7, KCNC3, UNC13A, SPTBN2, PDZD4, LGI3, SNCB, MCF2L, CHST1, FBXL16, SEPTIN4, APBA1, SNAP25, RPH3A, RBFOX1, HCN2, CBX7, DMTN, CEND1, TMEM151B, PPP1R9B, NCDN, CPLX1,
ADAM22, KIF5A, PITPNM3, FBXO44, NXPH3, SV2B, APBB1, SPTBN4, CREG2, ARHGEF4, DGKZ, BSN, ATP13A2, SULT4A1, KIF3C, RIMS3, APLP1, IGSF8, SPTAN1, KCNC1, CAMK2N1, PDE2A, CNTNAP1, ATP2B3, TMOD2
